Organism: Homo sapiens
Source: DoRothEA
Confidence scale: A (highest, curated) to E (lowest, predicted from motifs or co-expression)

Confidence A, negative mode of regulation (7):
- AKR1C3 (aldo-keto reductase family 1 member C3)
- KIAA1217 (KIAA1217)
- MUC1 (mucin 1, cell surface associated)
- NCOA2 (nuclear receptor coactivator 2)
- PTGS2 (prostaglandin-endoperoxide synthase 2)
- RELA (RELA proto-oncogene, NF-kB subunit)
- SERPINB5 (serpin family B member 5)

Confidence A, positive mode of regulation (131):
- CDKN1A (cyclin dependent kinase inhibitor 1A)
- KLK2 (kallikrein related peptidase 2)
- SMS (spermine synthase)
- RNASE4 (ribonuclease A family member 4)
- LIFR (LIF receptor subunit alpha)
- PIGR (polymeric immunoglobulin receptor)
- PMAIP1 (phorbol-12-myristate-13-acetate-induced protein 1)
- TRPS1 (transcriptional repressor GATA binding 1)
- RBMX (RNA binding motif protein X-linked)
- MMP13 (matrix metallopeptidase 13)
- JUN (Jun proto-oncogene, AP-1 transcription factor subunit)
- MT2A (metallothionein 2A)
- MRPS27 (mitochondrial ribosomal protein S27)
- LOC440157
- ATP2B4 (ATPase plasma membrane Ca2+ transporting 4)
- ZBTB16 (zinc finger and BTB domain containing 16)
- HSD17B11 (hydroxysteroid 17-beta dehydrogenase 11)
- PRAME (PRAME nuclear receptor transcriptional regulator)
- TESK1 (testis associated actin remodelling kinase 1)
- CDKL5 (cyclin dependent kinase like 5)
- FKBP5 (FKBP prolyl isomerase 5)
- CPT2 (carnitine palmitoyltransferase 2)
- PIN1 (peptidylprolyl cis/trans isomerase, NIMA-interacting 1)
- SDF2 (stromal cell derived factor 2)
- AKT1 (AKT serine/threonine kinase 1)
- ORM1 (orosomucoid 1)
- CITED2 (Cbp/p300 interacting transactivator with ED-rich tail 2)
- SLC25A11 (solute carrier family 25 member 11)
- KLK4 (kallikrein related peptidase 4)
- CDC6 (cell division cycle 6)
- AP2M1 (adaptor related protein complex 2 subunit mu 1)
- H2BC21 (H2B clustered histone 21)
- GTF2F1 (general transcription factor IIF subunit 1)
- RBPMS (RNA binding protein, mRNA processing factor)
- C1orf21 (chromosome 1 open reading frame 21)
- EGFR (epidermal growth factor receptor)
- IGHG1 (immunoglobulin heavy constant gamma 1 (G1m marker))
- GNL1 (G protein nucleolar 1)
- UGT2B15 (UDP glucuronosyltransferase family 2 member B15)
- DDC (dopa decarboxylase)
- PMEPA1 (prostate transmembrane protein, androgen induced 1)
- ACAD10 (acyl-CoA dehydrogenase family member 10)
- DDT (D-dopachrome tautomerase)
- PTPRM (protein tyrosine phosphatase receptor type M)
- UBE2D3 (ubiquitin conjugating enzyme E2 D3)
- APPBP2 (amyloid beta precursor protein binding protein 2)
- HLA-E (major histocompatibility complex, class I, E)
- ZFHX4 (zinc finger homeobox 4)
- NKX3-1 (NK3 homeobox 1)
- BABAM2 (BRISC and BRCA1 A complex member 2)
- SMARCA2 (SWI/SNF related BAF chromatin remodeling complex subunit ATPase 2)
- KRT18 (keratin 18)
- PRPS1 (phosphoribosyl pyrophosphate synthetase 1)
- NUP214 (nucleoporin 214)
- CD4 (CD4 molecule)
- GLRX (glutaredoxin)
- CYCS (cytochrome c, somatic)
- DBI (diazepam binding inhibitor, acyl-CoA binding protein)
- NPAT (nuclear protein, coactivator of histone transcription)
- STXBP2 (syntaxin binding protein 2)
- AHSG (alpha 2-HS glycoprotein)
- MYC (MYC proto-oncogene, bHLH transcription factor)
- ACP3 (acid phosphatase 3)
- SORD (sorbitol dehydrogenase)
- SCAP (SREBF chaperone)
- NPEPPS (aminopeptidase puromycin sensitive)
- ATF6 (activating transcription factor 6)
- ALPG (alkaline phosphatase, germ cell)
- SUSD6 (sushi domain containing 6)
- PNRC1 (proline rich nuclear receptor coactivator 1)
- GRB10 (growth factor receptor bound protein 10)
- IFI35 (interferon induced protein 35)
- CRISP1 (cysteine rich secretory protein 1)
- ESRRA (estrogen related receptor alpha)
- VEGFA (vascular endothelial growth factor A)
- UBC (ubiquitin C)
- HES1 (hes family bHLH transcription factor 1)
- THRA (thyroid hormone receptor alpha)
- QSOX1 (quiescin sulfhydryl oxidase 1)
- NME7 (NME/NM23 family member 7)
- IL1R1 (interleukin 1 receptor type 1)
- STK39 (serine/threonine kinase 39)
- TNFRSF1A (TNF receptor superfamily member 1A)
- BTD (biotinidase)
- ERBB3 (erb-b2 receptor tyrosine kinase 3)
- KLF5 (KLF transcription factor 5)
- PTPN9 (protein tyrosine phosphatase non-receptor type 9)
- IGFBP3 (insulin like growth factor binding protein 3)
- ORM2 (orosomucoid 2)
- COASY (Coenzyme A synthase)
- KCNH2 (potassium voltage-gated channel subfamily H member 2)
- SOX4 (SRY-box transcription factor 4)
- EIF3I (eukaryotic translation initiation factor 3 subunit I)
- ZCCHC9 (zinc finger CCHC-type containing 9)
- SERPINI1 (serpin family I member 1)
- VAPA (VAMP associated protein A)
- HNRNPA1 (heterogeneous nuclear ribonucleoprotein A1)
- ATM (ATM serine/threonine kinase)
- CCNG2 (cyclin G2)
- BANF1 (barrier to autointegration nuclear assembly factor 1)
- FXYD3 (FXYD domain containing ion transport regulator 3)
- KLK3 (kallikrein related peptidase 3)
- EEF1AKMT3 (EEF1A lysine methyltransferase 3)
- PNPLA4 (patatin like domain 4, phospholipase and triacylglycerol lipase)
- PGC (progastricsin)
- SUOX (sulfite oxidase)
- KRT8 (keratin 8)
- ABCE1 (ATP binding cassette subfamily E member 1)
- SNAI2 (snail family transcriptional repressor 2)
- SCNN1A (sodium channel epithelial 1 subunit alpha)
- PPP2R5D (protein phosphatase 2 regulatory subunit B'delta)
- ANAPC10 (anaphase promoting complex subunit 10)
- FAM174B (family with sequence similarity 174 member B)
- ELF3 (E74 like ETS transcription factor 3)
- XPA (XPA, DNA damage recognition and repair factor)
- DHX15 (DEAH-box helicase 15)
- NDRG1 (N-myc downstream regulated 1)
- SPDEF (SAM pointed domain containing ETS transcription factor)
- MED1 (mediator complex subunit 1)
- FAM13A (family with sequence similarity 13 member A)
- PRKCD (protein kinase C delta)
- FOXA1 (forkhead box A1)
- HK2 (hexokinase 2)
- ZNF559 (zinc finger protein 559)
- EYA2 (EYA transcriptional coactivator and phosphatase 2)
- TMPRSS2 (transmembrane serine protease 2)
- NLGN4X (neuroligin 4 X-linked)
- PEX6 (peroxisomal biogenesis factor 6)
- IGF1R (insulin like growth factor 1 receptor)
- AKR1B1 (aldo-keto reductase family 1 member B)
- CDH2 (cadherin 2)

Transcription factor: AR (androgen receptor)
